Gene set: SIN3A_H1-hESC_hg19_3 (part 3 of 4)
Species: Homo sapiens
Database: Harmonizome dataset ENCODE Transcription Factor Binding Site Profiles
Set type: transcription factor binding site profile
Association: gene-transcription factor binding site profile associations by binding of transcription factor near transcription start site of gene in cell line
Measurement: transcription factor DNA-binding by ChIP-seq

Genes, continued:
IPO11, IPO13, IPO4, IPO7, IPO8, IPO9, IPPK, IQCB1, IQCC, IQCE, IQCH, IQCK, IQGAP1, IQGAP2, IQGAP3, IQSEC1, IQSEC2, IQSEC3, IQUB, IRAG1-AS1, IRAK1, IRAK1BP1, IRAK2, IRAK3, IRAK4,
IREB2, IRF1, IRF2, IRF2BP1, IRF2BP2, IRF2BPL, IRF3, IRF4, IRF5, IRF6, IRF7, IRF8, IRF9, IRGM, IRGQ, IRS1, IRS2, IRS4, IRX1, IRX2, IRX2-DT, IRX3, IRX4, IRX5, IRX6,
ISCA1, ISCA2, ISCU, ISG15, ISG20, ISG20L2, ISL1, ISL2, ISLR2, ISM1, ISM2, ISOC1, ISOC2, IST1, ISY1, ISY1-RAB43, ISYNA1, ITCH, ITFG1, ITFG2, ITGA1, ITGA11, ITGA2, ITGA3, ITGA4,
ITGA5, ITGA6, ITGA8, ITGA9, ITGAV, ITGB1, ITGB1BP1, ITGB3, ITGB3BP, ITGB4, ITGB5, ITGB8, ITIH5, ITLN1, ITLN2, ITM2A, ITM2B, ITM2C, ITPA, ITPK1, ITPKA, ITPKB, ITPKC, ITPR1, ITPR2,
ITPR3, ITPRIPL1, ITPRIPL2, ITSN1, ITSN2, IVD, IVNS1ABP, IWS1, IZUMO1, IZUMO4, JADE1, JADE2, JADE3, JAG1, JAG2, JAGN1, JAK1, JAK2, JAKMIP1, JAKMIP2, JAM2, JAM3, JARID2, JAZF1, JAZF1-AS1,
JCAD, JDP2, JHY, JKAMP, JMJD1C, JMJD4, JMJD6, JMJD7, JMJD7-PLA2G4B, JMJD8, JMY, JOSD1, JOSD2, JPH1, JPH2, JPH3, JPH4, JPT1, JPT2, JPX, JRK, JRKL, JTB, JUN, JUNB,
JUND, JUP, KANK1, KANK2, KANK3, KANK4, KANSL1L, KANSL2, KANSL3, KARS1, KAT2A, KAT2B, KAT5, KAT6A, KAT6B, KAT7, KAT8, KATNA1, KATNAL1, KATNAL2, KATNB1, KATNBL1, KATNIP, KAZALD1, KAZN,
KBTBD11, KBTBD13, KBTBD2, KBTBD3, KBTBD4, KBTBD6, KBTBD7, KBTBD8, KCMF1, KCNA1, KCNA3, KCNA4, KCNA5, KCNA6, KCNA7, KCNAB2, KCNAB3, KCNB1, KCNB2, KCNC1, KCNC2, KCNC3, KCNC4, KCND1, KCND2,
KCND3, KCNE1, KCNE5, KCNF1, KCNG1, KCNG3, KCNH1, KCNH2, KCNH3, KCNH4, KCNH6, KCNH7, KCNH8, KCNIP1, KCNIP2, KCNIP4, KCNJ10, KCNJ11, KCNJ12, KCNJ2, KCNJ3, KCNJ4, KCNJ5, KCNJ5-AS1, KCNJ6,
KCNJ8, KCNK1, KCNK10, KCNK12, KCNK13, KCNK15, KCNK17, KCNK3, KCNK5, KCNK6, KCNK9, KCNMA1, KCNMB2, KCNMB4, KCNN1, KCNN2, KCNN3, KCNQ1, KCNQ1DN, KCNQ1OT1, KCNQ2, KCNQ3, KCNQ4, KCNQ5, KCNS1,
KCNS2, KCNS3, KCNT1, KCNT2, KCNV1, KCP, KCTD10, KCTD11, KCTD12, KCTD13, KCTD14, KCTD15, KCTD16, KCTD17, KCTD18, KCTD19, KCTD2, KCTD20, KCTD21, KCTD3, KCTD5, KCTD6, KCTD7, KCTD8, KCTD9,
KDELR1, KDELR2, KDELR3, KDF1, KDM1A, KDM1B, KDM2A, KDM2B, KDM3A, KDM3B, KDM4A, KDM4B, KDM4C, KDM4D, KDM5A, KDM5B, KDM5C, KDM6A, KDM6B, KDM7A, KDM8, KDR, KDSR, KEAP1, KGD4,
KHDC1, KHDC4, KHDRBS1, KHDRBS2, KHDRBS3, KHK, KHNYN, KHSRP, KIAA0040, KIAA0232, KIAA0319, KIAA0319L, KIAA0408, KIAA0513, KIAA0586, KIAA0753, KIAA0825, KIAA0930, KIAA1143, KIAA1191, KIAA1217, KIAA1328, KIAA1549, KIAA1586, KIAA1614,
KIAA1671, KIAA1958, KIAA2013, KICS2, KIDINS220, KIF11, KIF12, KIF13A, KIF13B, KIF14, KIF15, KIF16B, KIF17, KIF18A, KIF18B, KIF19, KIF1A, KIF1B, KIF1C, KIF20A, KIF20B, KIF21A, KIF21B, KIF22, KIF23,
KIF24, KIF26A, KIF26B, KIF27, KIF2A, KIF2C, KIF3A, KIF3B, KIF3C, KIF4A, KIF5A, KIF5B, KIF5C, KIF6, KIF7, KIF9, KIFAP3, KIFBP, KIFC2, KIFC3, KIN, KIRREL1, KIRREL2, KIRREL3-AS3, KISS1R,
KIT, KITLG, KIZ, KL, KLC1, KLC2, KLC3, KLC4, KLF1, KLF10, KLF11, KLF12, KLF13, KLF14, KLF15, KLF16, KLF2, KLF3, KLF4, KLF5, KLF6, KLF7, KLF8, KLF9, KLHDC1,
KLHDC10, KLHDC2, KLHDC3, KLHDC4, KLHDC7A, KLHDC8B, KLHDC9, KLHL1, KLHL10, KLHL11, KLHL12, KLHL13, KLHL14, KLHL15, KLHL17, KLHL18, KLHL2, KLHL20, KLHL21, KLHL22, KLHL23, KLHL24, KLHL25, KLHL26, KLHL27,
KLHL28, KLHL29, KLHL3, KLHL30, KLHL32, KLHL33, KLHL35, KLHL36, KLHL4, KLHL41, KLHL42, KLHL5, KLHL7, KLHL8, KLHL9, KLK10, KLK13, KLK4, KLLN, KLRG2, KMT2A, KMT2C, KMT2D, KMT2E, KNDC1,
KNL1, KNOP1, KNSTRN, KNTC1, KPNA1, KPNA2, KPNA3, KPNA4, KPNA5, KPNA6, KPNB1, KPTN, KRABD3, KRABD4, KRAS, KRCC1, KREMEN1, KREMEN2, KRI1, KRIT1, KRR1, KRT18, KRT19, KRT7, KRT8,
KRT86, KRTAP10-4, KRTAP5-3, KRTAP5-5, KRTCAP2, KRTCAP3, KSR2, KTI12, KTN1, KTN1-AS1, KXD1, KY, KYAT1, KYAT3, L1CAM, L1TD1, L2HGDH, L3HYPDH, L3MBTL1, L3MBTL2, L3MBTL3, L3MBTL4, LACC1, LACTB, LACTB2,
LAD1, LAG3, LAGE3, LAMA1, LAMA2, LAMA3, LAMA4, LAMA5, LAMB1, LAMB2, LAMC1, LAMC2, LAMC3, LAMP1, LAMP2, LAMP3, LAMP5, LAMTOR1, LAMTOR2, LAMTOR3, LAMTOR4, LAMTOR5, LANCL1, LANCL2, LAP3,
LAPTM4A, LAPTM4B, LARGE1, LARGE2, LARP1, LARP1B, LARP4, LARP6, LARP7, LARS1, LARS2, LAS1L, LASP1, LATS1, LATS2, LAYN, LBH, LBR, LBX1, LBX2, LCA5, LCA5L, LCAT, LCLAT1, LCMT1,
LCMT2, LCN10, LCN15, LCN8, LCOR, LCORL, LCTL, LDAH, LDB1, LDB2, LDHA, LDHB, LDHC, LDHD, LDLR, LDLRAD3, LDLRAD4, LDLRAP1, LDOC1, LEF1, LEKR1, LEMD2, LEMD3, LENG1, LENG8,
LENG9, LEO1, LEPR, LEPROT, LEPROTL1, LETM1, LETM2, LETMD1, LGALS1, LGALS3, LGALS3BP, LGALS8-AS1, LGALSL, LGI2, LGI3, LGI4, LGMN, LGR4, LGR5, LGR6, LHB, LHFPL1, LHFPL2, LHFPL3, LHFPL4,
LHFPL5, LHFPL6, LHPP, LHX1, LHX2, LHX3, LHX4, LHX5, LHX6, LHX9, LIAS, LIAT1, LIF, LIG1, LIG3, LIG4, LIMA1, LIMCH1, LIMD1, LIMD2, LIME1, LIMK1, LIMK2, LIMS1, LIN28A,
LIN28B, LIN37, LIN52, LIN54, LIN7A, LIN7B, LIN7C, LIN9, LINC00051, LINC00092, LINC00111, LINC00115, LINC00160, LINC00173, LINC00229, LINC00235, LINC00254, LINC00261, LINC00265, LINC00310, LINC00324, LINC00336, LINC00339, LINC00466, LINC00467,
LINC00471, LINC00472, LINC00473, LINC00475, LINC00482, LINC00485, LINC00526, LINC00574, LINC00612, LINC00652, LINC00685, LINC01011, LINC01465, LINC01547, LINC01548, LINC01551, LINC01600, LINC01816, LINC02716, LINC02870, LINC02875, LINC02897, LINC02902, LINC02908, LINC02913,
LINC03033, LINC03040, LINC03042, LINGO1, LINGO2, LINGO3, LINS1, LIPA, LIPG, LIPM, LIPT1, LIPT2, LITAF, LIX1L, LKAAEAR1, LLGL1, LLGL2, LLPH, LMAN1, LMAN2, LMAN2L, LMBR1, LMBR1L, LMBRD1, LMBRD2,
LMCD1, LMF1, LMF2, LMLN, LMNA, LMNB1, LMNB2, LMNTD2, LMO1, LMO3, LMO4, LMOD1, LMTK1, LMTK2, LMTK3, LMX1A, LMX1B, LNP1, LNPEP, LNPK, LNX1, LNX2, LOC100126784, LOC100128076, LOC100128164,
LOC100128176, LOC100128239, LOC100128398, LOC100128531, LOC100128682, LOC100129361, LOC100129518, LOC100129620, LOC100129917, LOC100130093, LOC100130238, LOC100130417, LOC100130451, LOC100130691, LOC100130705, LOC100130880, LOC100130950, LOC100130987, LOC100130992, LOC100131289, LOC100131347, LOC100131496, LOC100131564, LOC100131655, LOC100132111,
LOC100132215, LOC100132891, LOC100133091, LOC100133315, LOC100134368, LOC100192426, LOC100268168, LOC100270746, LOC100270804, LOC100271832, LOC100272217, LOC100287015, LOC100287036, LOC100287042, LOC100287944, LOC100288069, LOC100288181, LOC100288748, LOC100288842, LOC100288846, LOC100288911, LOC100288974, LOC100289230, LOC100289361, LOC100289495,
LOC100289511, LOC100289561, LOC100289656, LOC100294362, LOC100379224, LOC100499194, LOC100499484, LOC100499489, LOC100505549, LOC100505622, LOC100505666, LOC100505715, LOC100506023, LOC100506083, LOC100506178, LOC100506207, LOC100506368, LOC100506469, LOC100506713, LOC100506746, LOC100506804, LOC100506844, LOC100507053, LOC100507156, LOC100507194,
LOC100507217, LOC100507250, LOC100507346, LOC100507351, LOC100507373, LOC100507424, LOC100507462, LOC100507501, LOC100507557, LOC100507564, LOC100507600, LOC100507634, LOC100630918, LOC100630923, LOC113230, LOC143666, LOC145783, LOC145845, LOC146513, LOC148413, LOC148709, LOC149950, LOC150776, LOC151174, LOC151484,
LOC153684, LOC154761, LOC155060, LOC200726, LOC220729, LOC256880, LOC257396, LOC283194, LOC283335, LOC283683, LOC283731, LOC283856, LOC283922, LOC284009, LOC284023, LOC284080, LOC284395, LOC284648, LOC284798, LOC284837, LOC285074, LOC285484, LOC285626, LOC286059, LOC286189,
LOC286190, LOC339529, LOC339803, LOC339807, LOC339874, LOC344967, LOC374443, LOC375196, LOC389033, LOC389247, LOC389332, LOC389705, LOC389765, LOC391322, LOC392232, LOC400927, LOC400940, LOC401052, LOC401320, LOC401463, LOC439994, LOC440028, LOC440434, LOC440461, LOC440600,
LOC440700, LOC441242, LOC442497, LOC554206, LOC554223, LOC63930, LOC642361, LOC642846, LOC642852, LOC643201, LOC643339, LOC643387, LOC643542, LOC643770, LOC643923, LOC644145, LOC644554, LOC644656, LOC644961, LOC645434, LOC645513, LOC646626, LOC646762, LOC646862, LOC646903,
LOC646999, LOC648987, LOC652276, LOC727710, LOC728024, LOC728392, LOC728613, LOC728730, LOC728739, LOC728743, LOC728752, LOC729506, LOC729609, LOC729911, LOC729966, LOC729970, LOC730101, LOC730102, LOC730668, LOC81691, LOC93622, LOH12CR2, LONP1, LONP2, LONRF1,
LONRF2, LONRF3, LOX, LOXHD1, LOXL1, LOXL2, LOXL3, LPA, LPAR1, LPAR2, LPAR3, LPCAT1, LPCAT2, LPCAT3, LPCAT4, LPGAT1, LPIN1, LPIN2, LPIN3, LPL, LPP, LPP-AS2, LPXN, LRAT, LRATD1,
LRATD2, LRBA, LRCH1, LRCH2, LRCH3, LRCH4, LRFN2, LRFN3, LRFN4, LRFN5, LRG1, LRGUK, LRIF1, LRIG1, LRIG2, LRIG3, LRP1, LRP10, LRP11, LRP12, LRP1B, LRP2, LRP3, LRP4, LRP5,
LRP6, LRP8, LRPAP1, LRPPRC, LRR1, LRRC1, LRRC10B, LRRC14, LRRC15, LRRC2, LRRC20, LRRC23, LRRC24, LRRC25, LRRC26, LRRC27, LRRC28, LRRC3, LRRC32, LRRC34, LRRC36, LRRC37A3, LRRC38, LRRC3B, LRRC4,
LRRC40, LRRC41, LRRC42, LRRC45, LRRC46, LRRC47, LRRC49, LRRC4B, LRRC4C, LRRC52, LRRC55, LRRC56, LRRC57, LRRC58, LRRC59, LRRC61, LRRC71, LRRC73, LRRC75A, LRRC75B, LRRC8A, LRRC8B, LRRC8C, LRRC8C-DT, LRRC8D,
LRRC8E, LRRCC1, LRRFIP1, LRRFIP2, LRRIQ1, LRRIQ3, LRRK1, LRRN1, LRRN2, LRRN4, LRRTM1, LRRTM3, LRRTM4, LRSAM1, LRTM2, LRTOMT, LRWD1, LSAMP, LSG1, LSM1, LSM10, LSM11, LSM12, LSM14A, LSM14B,
LSM3, LSM4, LSM5, LSM6, LSM7, LSR, LSS, LTA4H, LTAP1, LTB4R2, LTBP1, LTBP2, LTBP4, LTC4S, LTK, LTN1, LTO1, LTV1, LUC7L, LUC7L2, LUC7L3, LURAP1, LURAP1L, LUZP1, LUZP2,
LUZP6, LVRN, LXN, LY6H, LY75, LY75-CD302, LYAR, LYL1, LYN, LYNX1, LYPD1, LYPD6, LYPD6B, LYPLA1, LYPLA2, LYPLAL1, LYRM1, LYRM2, LYRM4, LYRM7, LYRM9, LYSMD1, LYSMD2, LYSMD3, LYSMD4,
LYST, LZIC, LZTFL1, LZTR1, LZTS2, LZTS3, M1AP, M6PR, MAB21L1, MAB21L2, MAB21L4, MACC1, MACF1, MACIR, MACROD1, MACROD2, MACROH2A1, MACROH2A2, MAD1L1, MAD2L1, MAD2L1BP, MAD2L2, MADCAM1, MADD, MAEA,
MAF, MAF1, MAFA, MAFB, MAFF, MAFG, MAFG-AS1, MAFK, MAGED1, MAGED2, MAGEE1, MAGEF1, MAGEH1, MAGEL2, MAGI1, MAGI2, MAGI2-AS3, MAGI3, MAGIX, MAGOH, MAGOHB, MAGT1, MAIP1, MAK, MAK16,
MAL2, MALAT1, MALL, MALSU1, MALT1, MAMDC2, MAML1, MAML2, MAML3, MAMLD1, MAMSTR, MAN1A1, MAN1A2, MAN1B1, MAN1C1, MAN2A1, MAN2A2, MAN2B1, MAN2B2, MAN2C1, MANBA, MANBAL, MANEA, MANEAL, MANF,
MANSC1, MAOA, MAP10, MAP1A, MAP1B, MAP1LC3B, MAP1LC3C, MAP1S, MAP2, MAP2K1, MAP2K2, MAP2K3, MAP2K4, MAP2K5, MAP2K6, MAP2K7, MAP3K1, MAP3K10, MAP3K11, MAP3K12, MAP3K13, MAP3K14, MAP3K15, MAP3K21, MAP3K3,
MAP3K4, MAP3K5, MAP3K6, MAP3K7, MAP3K8, MAP3K9, MAP4, MAP4K1, MAP4K2, MAP4K3, MAP4K4, MAP4K5, MAP6, MAP6D1, MAP7, MAP7D1, MAP7D2, MAP9, MAPDA, MAPK1, MAPK11, MAPK12, MAPK13, MAPK14, MAPK15,
MAPK1IP1L, MAPK3, MAPK4, MAPK6, MAPK7, MAPK8IP1, MAPK8IP3, MAPK9, MAPKAP1, MAPKAPK2, MAPKAPK3, MAPKAPK5, MAPKAPK5-AS1, MAPKBP1, MAPRE1, MAPRE2, MAPRE3, MAPT, MARCHF1, MARCHF10, MARCHF11, MARCHF2, MARCHF3, MARCHF4, MARCHF5,
MARCHF6, MARCHF7, MARCHF8, MARCHF9, MARCKS, MARCKSL1, MARF1, MARK1, MARK2, MARK3, MARK4, MARS1, MARS2, MARVELD1, MARVELD2, MARVELD3, MASP1, MAST1, MAST2, MAST4, MASTL, MAT2A, MAT2B, MATCAP1, MATCAP2,
MATK, MATN2, MATN3, MATN4, MATR3, MAU2, MAVS, MAX, MAZ, MB, MB21D2, MBD1, MBD2, MBD3, MBD4, MBD5, MBD6, MBIP, MBLAC1, MBLAC2, MBNL1, MBNL3, MBOAT1, MBOAT2, MBOAT7,
MBP, MBTD1, MBTPS1, MBTPS2, MC1R, MC5R, MCAM, MCAT, MCC, MCCC1, MCCC2, MCEE, MCF2L, MCF2L-AS1, MCF2L2, MCFD2, MCHR1, MCHR2, MCIDAS, MCL1, MCM10, MCM2, MCM3, MCM3AP, MCM3AP-AS1,
MCM4, MCM5, MCM6, MCM7, MCM8, MCMBP, MCMDC2, MCOLN1, MCOLN2, MCOLN3, MCPH1, MCRIP1, MCRIP2, MCRS1, MCTP1, MCTS1, MCTS2, MCU, MCUB, MCUR1, MDC1, MDFI, MDFIC, MDGA1, MDGA2,
MDH1, MDH1B, MDH2, MDK, MDM2, MDM4, MDN1, MDP1, ME1, ME2, ME3, MEA1, MEAF6, MECOM, MECP2, MECR, MED1, MED10, MED11, MED12, MED12L, MED13, MED13L, MED14, MED15,
MED16, MED17, MED18, MED19, MED20, MED21, MED22, MED23, MED24, MED25, MED26, MED27, MED28, MED29, MED30, MED31, MED4, MED6, MED7, MED8, MED9, MEF2A, MEF2B, MEF2D, MEGF10,
MEGF11, MEGF6, MEGF8, MEGF9, MEIG1, MEIOB, MEIS1, MEIS2, MEIS3, MELK, MELTF, MELTF-AS1, MEMO1, MEN1, MEOX2, MEPCE, MERTK, MESD, MESP1, MESP2, MEST, MESTIT1, MET, METAP1, METAP1D,
METAP2, METRN, METTL1, METTL13, METTL14, METTL15, METTL16, METTL17, METTL18, METTL21A, METTL22, METTL23, METTL24, METTL25, METTL25B, METTL26, METTL2A, METTL2B, METTL3, METTL4, METTL5, METTL6, METTL8, METTL9, MEX3A,
MEX3B, MEX3C, MEX3D, MFAP1, MFAP2, MFAP3, MFAP3L, MFAP4, MFGE8, MFHAS1, MFN1, MFN2, MFNG, MFSD1, MFSD11, MFSD12, MFSD2A, MFSD2B, MFSD6, MFSD6L, MFSD8, MGA, MGARP, MGAT2, MGAT4A,
MGAT4B, MGAT5B, MGC12916, MGC16275, MGC2889, MGC45800, MGC72080, MGLL, MGME1, MGMT, MGRN1, MGST1, MGST2, MGST3, MIA2, MIA3, MIAT, MIB1, MIB2, MICAL1, MICAL2, MICAL3, MICALL1, MICALL2, MICOS10,
MICOS10-NBL1, MICOS13, MICU1, MICU2, MICU3, MID1IP1, MID2, MIDEAS, MIDN, MIEF1, MIEF2, MIEN1, MIER1, MIER2, MIER3, MIF, MIF4GD, MIGA1, MIGA2, MIIP, MIMS1, MIMS2, MINAR1, MINDY1, MINDY2,
MINDY3, MINDY4, MINK1, MINPP1, MIOS, MIPEP, MIPOL1, MIR100HG, MIR1181, MIR1204, MIR1205, MIR1224, MIR1225, MIR1229, MIR124-1, MIR124-2, MIR124-3, MIR1250, MIR1253, MIR1257, MIR1258, MIR125B1, MIR125B2, MIR126, MIR1260B,
MIR128-2, MIR1281, MIR1282, MIR129-1, MIR129-2, MIR1292, MIR1306, MIR130A, MIR130B, MIR132, MIR135B, MIR137, MIR141, MIR1468, MIR1469, MIR1470, MIR148A, MIR149, MIR152, MIR153-1, MIR1538, MIR1539, MIR155HG, MIR17, MIR17HG,
MIR181A2HG, MIR181C, MIR181D, MIR183, MIR18A, MIR1908, MIR191, MIR1913, MIR1914, MIR1915, MIR1915HG, MIR193A, MIR193B, MIR199A2, MIR19A, MIR200C, MIR203A, MIR203B, MIR20A, MIR21, MIR210, MIR210HG, MIR2110, MIR2116, MIR212,
MIR219A2, MIR219B, MIR22, MIR2276, MIR2277, MIR22HG, MIR2682, MIR26B, MIR2861, MIR29A, MIR301B, MIR302A, MIR302B, MIR302C, MIR302D, MIR30D, MIR3128, MIR3131, MIR3143, MIR3153, MIR3155A, MIR3155B, MIR3158-1, MIR3158-2, MIR3175,
MIR3178, MIR3180-4, MIR3180-5, MIR3184, MIR3188, MIR3189, MIR3190, MIR3191, MIR3193, MIR3197, MIR3199-1, MIR3199-2, MIR31HG, MIR320A, MIR326, MIR330, MIR33B, MIR345, MIR34B, MIR34C, MIR3529, MIR3610, MIR3613, MIR3614, MIR3615,
MIR3618, MIR3621, MIR3648-1, MIR3649, MIR3650, MIR3651, MIR3652, MIR3654, MIR3655, MIR3656, MIR365A, MIR3661, MIR3663, MIR3665, MIR367, MIR3678, MIR3684, MIR3687-1, MIR375, MIR378D2, MIR3908, MIR3912, MIR3913-1, MIR3913-2, MIR3917,
MIR3925, MIR3928, MIR3935, MIR3936HG, MIR3939, MIR3940, MIR3960, MIR423, MIR424, MIR425, MIR4254, MIR4258, MIR4277, MIR4281, MIR4285, MIR4322, MIR4323, MIR4426, MIR4434, MIR4442, MIR4449, MIR4453, MIR4453HG, MIR4466, MIR4469,
MIR4470, MIR4479, MIR4482, MIR4488, MIR4489, MIR4492, MIR4497, MIR449C, MIR4500HG, MIR4505, MIR4513, MIR4515, MIR4519, MIR4520-1, MIR4520-2, MIR4521, MIR4522, MIR4523, MIR4526, MIR4530, MIR4531, MIR4536-1, MIR4540, MIR4634, MIR4645,
MIR4646, MIR4647, MIR4651, MIR4658, MIR4664, MIR4665, MIR4672, MIR4674, MIR4678, MIR4683, MIR4687, MIR4690, MIR4692, MIR4695, MIR4707, MIR4708, MIR4710, MIR4712, MIR4715, MIR4716, MIR4724, MIR4726, MIR4727, MIR4729, MIR4733,
MIR4734, MIR4738, MIR4740, MIR4741, MIR4754, MIR4757, MIR4761, MIR4767, MIR4781, MIR4783, MIR4784, MIR4785, MIR4787, MIR4792, MIR4795, MIR4803, MIR484, MIR503, MIR554, MIR561, MIR564, MIR574, MIR589, MIR611, MIR614,
MIR615, MIR618, MIR632, MIR636, MIR638, MIR639, MIR647, MIR648, MIR658, MIR659, MIR661, MIR670, MIR7-2, MIR7-3, MIR7-3HG, MIR718, MIR760, MIR762, MIR9-1, MIR9-2, MIR9-2HG, MIR9-3, MIR92B, MIR933, MIR935,
MIR96, MIRLET7I, MIS12, MIS18A, MIS18BP1, MISO1, MITD1, MITF, MIX23, MIXL1, MKI67, MKKS, MKLN1, MKNK1, MKNK2, MKRN1, MKRN2, MKS1, MKX, MLEC, MLF1, MLF2, MLH1, MLH3, MLKL,
MLLT1, MLLT10, MLLT11, MLLT3, MLLT6, MLNR, MLPH, MLST8, MLX, MLXIP, MLXIPL, MLYCD, MMAA, MMAB, MMACHC, MMADHC, MMD, MME, MMGT1, MMP11, MMP14, MMP15, MMP16, MMP17, MMP19,
MMP2, MMP23B, MMP24, MMP25, MMP28, MMP9, MMS19, MMS22L, MMUT, MN1, MNAT1, MND1, MNS1, MNT, MNX1, MOAP1, MOB1A, MOB1B, MOB2, MOB3A, MOB3B, MOB3C, MOB4, MOCOS, MOCS1,
MOCS2, MOCS3, MOGAT1, MOGAT3, MOGS, MOK, MON1A, MON1B, MON2, MORC2, MORC3, MORC4, MORF4L1, MORF4L2, MORN1, MORN2, MORN4, MORN5, MOSMO, MOSPD1, MOSPD2, MOSPD3, MOV10, MOXD1, MPC1,
MPC2, MPDU1, MPG, MPHOSPH10, MPHOSPH6, MPHOSPH8, MPI, MPLKIP, MPND, MPP1, MPP2, MPP3, MPPE1, MPPED1, MPPED2, MPRIP, MPST, MPV17, MPV17L, MPV17L2, MPZL1, MPZL2, MPZL3, MRAP2, MRAS,
MRC2, MRE11, MREG, MRFAP1, MRFAP1L1, MRGBP, MRGPRF, MRGPRG, MRGPRG-AS1, MRI1, MRM1, MRM2, MRM3, MRNIP, MROH6, MROH8, MRPL1, MRPL10, MRPL11, MRPL12, MRPL13, MRPL14, MRPL15, MRPL16, MRPL17,
MRPL18, MRPL19, MRPL2, MRPL20, MRPL21, MRPL22, MRPL23, MRPL24, MRPL27, MRPL28, MRPL3, MRPL30, MRPL32, MRPL33, MRPL34, MRPL35, MRPL36, MRPL37, MRPL38, MRPL39, MRPL4, MRPL40, MRPL41, MRPL42, MRPL43,
MRPL44, MRPL45, MRPL45P2, MRPL46, MRPL47, MRPL48, MRPL49, MRPL50, MRPL51, MRPL52, MRPL53, MRPL54, MRPL55, MRPL57, MRPL58, MRPL9, MRPS10, MRPS11, MRPS12, MRPS14, MRPS15, MRPS16, MRPS17, MRPS18A, MRPS18C,
MRPS2, MRPS21, MRPS22, MRPS23, MRPS24, MRPS25, MRPS26, MRPS27, MRPS28, MRPS30, MRPS31, MRPS33, MRPS34, MRPS35, MRPS5, MRPS6, MRPS7, MRPS9, MRRF, MRS2, MRTFA, MRTFB, MRTO4, MSANTD1, MSANTD2,
MSANTD3, MSANTD4, MSC, MSH2, MSH3, MSH6, MSI1, MSI2, MSL1, MSL2, MSL3, MSMO1, MSN, MSRA, MSRB1, MSRB2, MSRB3, MST1, MST1P2, MST1R, MSTO1, MSTO2P, MSX1, MSX2, MSX2P1,
MT1DP, MT1E, MT1F, MT1G, MT1H, MT1IP, MT1M, MT1X, MT2A, MT3, MTA1, MTA2, MTA3, MTAP, MTARC1, MTARC2, MTBP, MTCH1, MTCH2, MTCL1, MTCP1, MTDH, MTERF1, MTERF2, MTERF3,
MTERF4, MTF1, MTF2, MTFMT, MTFP1, MTFR1, MTFR1L, MTFR2, MTG2, MTHFD1, MTHFD1L, MTHFD2, MTHFD2L, MTHFR, MTHFS, MTHFSD, MTIF2, MTIF3, MTM1, MTMR1, MTMR10, MTMR12, MTMR14, MTMR2, MTMR3,
MTMR4, MTMR6, MTMR7, MTMR8, MTMR9, MTMR9LP, MTNAP1, MTNR1A, MTNR1B, MTO1, MTOR, MTPAP, MTPN, MTR, MTRES1, MTRF1, MTRF1L, MTRFR, MTRR, MTSS1, MTSS2, MTTP, MTURN, MTUS1, MTX1,
MTX2, MTX3, MUC1, MUC12, MUC17, MUL1, MUM1, MUS81, MUTYH, MVB12A, MVD, MVK, MX1, MX2, MXD1, MXD3, MXD4, MXI1, MXRA5, MXRA7, MYADM, MYB, MYBBP1A, MYBL1, MYBL2,
MYBPC2, MYC, MYCBP, MYCBP2, MYCBPAP, MYCL, MYCN, MYCNOS, MYD88, MYDGF, MYEF2, MYF6, MYG1, MYH10, MYH11, MYH14, MYH7B, MYH9, MYL12A, MYL12B, MYL5, MYL6, MYL6B, MYL9, MYLIP,
MYLK, MYLK-AS1, MYLK3, MYNN, MYO10, MYO15A, MYO15B, MYO18A, MYO19, MYO1A, MYO1B, MYO1C, MYO1D, MYO1E, MYO3A, MYO5A, MYO5B, MYO5C, MYO6, MYO7A, MYO9A, MYO9B, MYOCD, MYOD1, MYOF,
MYOM1, MYORG, MYPOP, MYRF, MYRIP, MYSM1, MYT1L, MYZAP, MZT1, MZT2A, MZT2B, N4BP1, N4BP2, N4BP2L1, N4BP2L2, N4BP3, NAA10, NAA15, NAA16, NAA20, NAA25, NAA30, NAA35, NAA38, NAA40,
NAA50, NAA60, NAA80, NAAA, NAALAD2, NAB1, NAB2, NABP1, NABP2, NACA, NACAD, NACC1, NACC2, NADK, NADK2, NADSYN1, NAE1, NAF1, NAGA, NAGK, NAGLU, NAGPA, NAGS, NAIF1, NALCN,
NALF1, NALF2, NAMPT, NANOS1, NANOS2, NANP, NANS, NAP1L1, NAP1L2, NAP1L3, NAP1L4, NAP1L5, NAPA, NAPB, NAPEPLD, NAPG, NAPRT, NARF, NARS1, NARS2, NASP, NAT10, NAT14, NAT16, NAT9,
NATD1, NAV1, NAXD, NAXE, NBAS, NBEA, NBEAL1, NBEAL2, NBL1, NBN, NBPF1, NBPF15, NBPF3, NBR1, NBR2, NCALD, NCAM1, NCAM2, NCAN, NCAPD2, NCAPD3, NCAPG, NCAPG2, NCAPH, NCAPH2,
NCBP1, NCBP2, NCBP3, NCCRP1, NCDN, NCEH1, NCK1, NCK2, NCKAP1, NCKAP5, NCKAP5L, NCKIPSD, NCLN, NCMAP, NCOA2, NCOA3, NCOA4, NCOA5, NCOA6, NCOA7, NCOR1, NCOR2, NCR3LG1, NCS1, NCSTN,
NDC1, NDC80, NDE1, NDEL1, NDFIP1, NDFIP2, NDN, NDNF, NDOR1, NDRG1, NDRG2, NDRG3, NDRG4, NDST2, NDST3, NDUFA1, NDUFA10, NDUFA11, NDUFA12, NDUFA13, NDUFA2, NDUFA3, NDUFA5, NDUFA6, NDUFA7,
NDUFA8, NDUFA9, NDUFAB1, NDUFAF1, NDUFAF2, NDUFAF3, NDUFAF4, NDUFAF5, NDUFAF6, NDUFAF7, NDUFAF8, NDUFB1, NDUFB10, NDUFB11, NDUFB2, NDUFB3, NDUFB4, NDUFB5, NDUFB6, NDUFB7, NDUFB8, NDUFB9, NDUFC1, NDUFC2, NDUFC2-KCTD14,
NDUFS1, NDUFS2, NDUFS3, NDUFS4, NDUFS5, NDUFS6, NDUFS7, NDUFS8, NDUFV1, NDUFV2, NDUFV3, NEAT1, NEBL, NECAB1, NECAB2, NECAB3, NECAP1, NECAP2, NECTIN1, NECTIN2, NECTIN3, NECTIN3-AS1, NEDD1, NEDD4, NEDD4L,
NEDD8, NEDD8-MDP1, NEFH, NEFL, NEFM, NEGR1, NEIL1, NEIL2, NEIL3, NEK1, NEK10, NEK11, NEK2, NEK3, NEK4, NEK5, NEK6, NEK7, NEK8, NEK9, NELFA, NELFB, NELFCD, NELL1, NEMF,
NENF, NEO1, NES, NET1, NETO1, NETO2, NEU1, NEU3, NEURL1, NEURL1B, NEURL2, NEURL3, NEURL4, NEUROD1, NEUROD2, NEUROD4, NEUROG1, NEUROG2, NEUROG3, NEXMIF, NEXN, NF1, NF2, NFAM1, NFASC,
NFAT5, NFATC1, NFATC2, NFATC2IP, NFATC3, NFATC4, NFE2, NFE2L1, NFE2L2, NFE2L3, NFIA, NFIL3, NFKB1, NFKB2, NFKBIA, NFKBIB, NFKBID, NFKBIE, NFKBIL1, NFKBIZ, NFRKB, NFS1, NFU1, NFX1, NFXL1,
NFYA, NFYB, NFYC, NGB, NGDN, NGF, NGLY1, NGRN, NHEJ1, NHLRC1, NHLRC2, NHLRC3, NHLRC4, NHP2, NHS, NHSL1, NHSL1-AS1, NHSL2, NHSL3, NIBAN1, NIBAN2, NICN1, NICOL1, NID1, NID2,
NIF3L1, NIFK, NIM1K, NIN, NINJ1, NINL, NIP7, NIPA1, NIPA2, NIPAL1, NIPAL2, NIPAL3, NIPAL4, NIPBL, NIPSNAP1, NIPSNAP2, NIPSNAP3A, NIPSNAP3B, NISCH, NIT1, NIT2, NKAIN1, NKAIN2, NKAIN3, NKAIN4,
NKAP, NKAPD1, NKAPP1, NKD1, NKD2, NKIRAS1, NKIRAS2, NKPD1, NKRF, NKTR, NKX1-2, NKX2-1, NKX2-2, NKX2-3, NKX2-4, NKX2-5, NKX2-6, NKX2-8, NKX3-1, NKX3-2, NKX6-1, NKX6-3, NLE1, NLGN1, NLGN2,
NLGN3, NLGN4X, NLK, NLN, NLRP14, NLRX1, NMB, NMBR, NMD3, NME1, NME1-NME2, NME2, NME3, NME4, NME5, NME6, NME7, NME9, NMI, NMNAT1, NMNAT2, NMNAT3, NMRAL1, NMRK1, NMRK2,
NMS, NMT1, NMT2, NMU, NMUR1, NNAT, NNT, NOA1, NOB1, NOC2L, NOC3L, NOC4L, NOCT, NOD1, NODAL, NOG, NOL10, NOL11, NOL12, NOL3, NOL4, NOL4L, NOL6, NOL7, NOL8
